Gene list: MP_ABNORMAL_CHROMOSOMAL_SYNAPSIS
Species: Mus musculus
Database: MSigDB 2026.2.Mm, Mammalian Phenotype Ontology
Description: any anomaly in the meiotic cell cycle process where side by side pairing and physical juxtaposition of homologous chromosomes is created during prophase I of meiosis; synapsis begins when the chromosome arms begin to pair from the clustered telomeres and ends when synaptonemal complex or linear element assembly is complete
Exact source: MP:0009451

Members (34):
- 4930447C04Rik (RIKEN cDNA 4930447C04 gene)
- Ankrd31 (ankyrin repeat domain 31)
- Atf7ip2 (activating transcription factor 7 interacting protein 2)
- Brme1 (break repair meiotic recombinase recruitment factor 1)
- Hfm1 (helicase for meiosis 1)
- Hormad1 (HORMA domain containing 1)
- Hsf1 (heat shock factor 1)
- Hsf2bp (heat shock transcription factor 2 binding protein)
- Kash5 (KASH domain containing 5)
- Lmna (lamin A)
- Mei4 (meiotic double-stranded break formation protein 4)
- Meikin (meiotic kinetochore factor)
- Mir202 (microRNA 202)
- Morc2b (microrchidia 2B)
- Mrnip (MRN complex interacting protein)
- Prdm9 (PR domain containing 9)
- Rad21l (RAD21-like (S. pombe))
- Rec114 (REC114 meiotic recombination protein)
- Rec8 (REC8 meiotic recombination protein)
- Redic1 (regulator of DNA class I crossover intermediates 1)
- Shoc1 (shortage in chiasmata 1)
- Spata22 (spermatogenesis associated 22)
- Spdya (speedy/RINGO cell cycle regulator family, member A)
- Spo11 (SPO11 initiator of meiotic double stranded breaks)
- Spocd1 (SPOC domain containing 1)
- Stag3 (STAG3 cohesin complex component)
- Sun1 (Sad1 and UNC84 domain containing 1)
- Swsap1 (SWIM type zinc finger 7 associated protein 1)
- Syce1 (synaptonemal complex central element protein 1)
- Syce3 (synaptonemal complex central element protein 3)
- Trip13 (thyroid hormone receptor interactor 13)
- Zc3hc1 (zinc finger, C3HC type 1)
- Zcwpw1 (zinc finger, CW type with PWWP domain 1)
- Zswim7 (zinc finger SWIM-type containing 7)
